Organism: Mus musculus
Source: Alliance of Genome Resources disease annotations
Further genes annotated only to more specific terms: 302
Evidence codes: IEA electronic annotation

Associated genes (44):
- Anxa1 (annexin A1): marker via orthology, IEA based on ANXA1 (Hsa)
- Bcl2 (B cell leukemia/lymphoma 2): marker via orthology, IEA based on Bcl2 (Rno)
- Ccnd1 (cyclin D1): implicated via orthology, IEA based on CCND1 (Hsa)
- Ccne1 (cyclin E1): marker via orthology, IEA based on CCNE1 (Hsa)
- Cdkn1a (cyclin dependent kinase inhibitor 1A): marker via orthology, IEA based on CDKN1A (Hsa)
- Cdkn2b (cyclin dependent kinase inhibitor 2B): marker via orthology, IEA based on CDKN2B (Hsa)
- Cfh (complement component factor h): marker via orthology, IEA based on CFH (Hsa)
- Cfhr4 (complement factor H-related 4): marker via orthology, IEA based on CFH (Hsa)
- Ctla4 (cytotoxic T-lymphocyte-associated protein 4): implicated via orthology, IEA based on CTLA4 (Hsa)
- Dusp1 (dual specificity phosphatase 1): marker via orthology, IEA based on DUSP1 (Hsa)
- Egr1 (early growth response 1): marker via orthology, IEA based on EGR1 (Hsa)
- Fgf7 (fibroblast growth factor 7): marker via orthology, IEA based on FGF7 (Hsa)
- Fgfr2 (fibroblast growth factor receptor 2): marker via orthology, IEA based on FGFR2 (Hsa)
- Fhit (fragile histidine triad gene): implicated via orthology, IEA based on FHIT (Hsa)
- Gstp1 (glutathione S-transferase, pi 1): implicated via orthology, IEA based on GSTP1 (Hsa)
- Gstp2 (glutathione S-transferase, pi 2): implicated via orthology, IEA based on GSTP1 (Hsa)
- Gstp3 (glutathione S-transferase pi 3): implicated via orthology, IEA based on GSTP1 (Hsa)
- Hras (Hras proto-oncogene, GTPase): implicated via orthology, IEA based on HRAS (Hsa)
- Il2 (interleukin 2): implicated via orthology, IEA based on IL2 (Hsa)
- Ing1 (inhibitor of growth family, member 1): implicated via orthology, IEA based on ING1 (Hsa)
- Irak1 (interleukin-1 receptor-associated kinase 1): implicated via orthology, IEA based on IRAK1 (Hsa)
- Kmt2c (lysine (K)-specific methyltransferase 2C): implicated via orthology, IEA based on KMT2C (Hsa)
- Lta4h (leukotriene A4 hydrolase): marker via orthology, IEA based on Lta4h (Rno)
- Lzts1 (leucine zipper, putative tumor suppressor 1): implicated via orthology, IEA based on LZTS1 (Hsa)
- Manf (mesencephalic astrocyte-derived neurotrophic factor): implicated via orthology, IEA based on MANF (Hsa)
- Mmp2 (matrix metallopeptidase 2): marker via orthology, IEA based on MMP2 (Hsa)
- Mmp9 (matrix metallopeptidase 9): marker via orthology, IEA based on MMP9 (Hsa)
- Mthfr (methylenetetrahydrofolate reductase): implicated via orthology, IEA based on MTHFR (Hsa)
- Nme1 (NME/NM23 nucleoside diphosphate kinase 1): marker via orthology, IEA based on NME1 (Hsa)
- Oca2 (oculocutaneous albinism II): implicated via orthology, IEA based on OCA2 (Hsa)
- Plau (plasminogen activator, urokinase): marker via orthology, IEA based on PLAU (Hsa)
- Ripk1 (receptor (TNFRSF)-interacting serine-threonine kinase 1): marker via orthology, IEA based on RIPK1 (Hsa)
- Rnf6 (ring finger protein (C3H2C3 type) 6): implicated via orthology, IEA based on RNF6 (Hsa)
- Rpe65 (retinal pigment epithelium 65): marker via orthology, IEA based on RPE65 (Hsa)
- Rspo1 (R-spondin 1): implicated via orthology, IEA based on RSPO1 (Hsa)
- Sash1 (SAM and SH3 domain containing 1): implicated via orthology, IEA based on SASH1 (Hsa)
- Sox2 (SRY (sex determining region Y)-box 2): marker via orthology, IEA based on SOX2 (Hsa)
- Stat3 (signal transducer and activator of transcription 3): implicated via orthology, IEA based on STAT3 (Hsa)
- Tlr9 (toll-like receptor 9): marker via orthology, IEA based on TLR9 (Hsa)
- Trp53 (transformation related protein 53): marker via orthology, IEA based on TP53 (Hsa)
- Vdr (vitamin D (1,25-dihydroxyvitamin D3) receptor): implicated via orthology, IEA based on VDR (Hsa)
- Wwox (WW domain-containing oxidoreductase): implicated via orthology, IEA based on WWOX (Hsa)
- Xrcc5 (X-ray repair complementing 5): marker via orthology, IEA based on XRCC5 (Hsa)
- Xrcc6 (X-ray repair cross complementing 6): marker via orthology, IEA based on XRCC6 (Hsa)

Disease: squamous cell carcinoma
A carcinoma that derives from squamous epithelial cells.
Identifier: DOID:1749
Synonyms: epidermoid carcinoma; malignant squamous cell tumor; planocellular carcinoma; SCC; squamous carcinoma; squamous carcinomas
Parent terms: is a carcinoma; is a squamous cell neoplasm
Child terms with annotated genes: pharynx squamous cell carcinoma (3); conjunctival squamous cell carcinoma (1); malignant mesothelioma (34); vulva squamous cell carcinoma (4); laryngeal squamous cell carcinoma (24); skin squamous cell carcinoma (7); bladder squamous cell carcinoma (1); cervical squamous cell carcinoma (22); esophagus squamous cell carcinoma (110); lung squamous cell carcinoma (59); adenosquamous carcinoma (4); head and neck squamous cell carcinoma (76); basaloid squamous cell carcinoma (1); maxillary sinus squamous cell carcinoma (1); Aerodigestive Tract Squamous Cell Carcinoma (184)
